Disease: Beckwith-Wiedemann syndrome
Species: Mus musculus
Database: Alliance of Genome Resources disease annotations
Description: A syndrome characterized by overgrowth (macrosomia), an increased risk of childhood cancer and congenital malformations.
Identifier: DOID:5572
Synonyms: AUTOSOMAL DOMINANT KCNQ1-RELATED DISEASE; BWS; EMG Syndrome; EMG Syndromes; Exomphalos-Macroglossia-Gigantism Syndrome; KCNQ1-RELATED CONDITION
Parent terms: is a chromosomal disease; is a syndrome; is a Multiple Abnormalities
Evidence codes: IEA electronic annotation; TAS traceable author statement

Associated genes (4):
- Cdkn1c (cyclin dependent kinase inhibitor 1C): implicated, TAS (Cdkn1c<tm1Sje>) PMID:9144284 | implicated via orthology, IEA based on CDKN1C (Hsa)
- Kcnq1ot1 (KCNQ1 overlapping transcript 1): implicated via orthology, IEA based on KCNQ1OT1 (Hsa)
- Sptbn1 (spectrin beta, non-erythrocytic 1): implicated, TAS (Sptbn1<tm1Mish>) PMID:20739274
- H19 (H19, imprinted maternally expressed transcript): implicated via orthology, IEA based on H19 (Hsa)

Shown not to apply (2):
- Cdkn1c : not implicated, TAS (Cdkn1c<tm1Kat>) PMID:10731669; TAS (Cdkn1c<tm1Bbd>) PMID:9136926
- Kcnq1 (potassium voltage-gated channel, subfamily Q, member 1): not implicated, TAS (Kcnq1<tm1Apf>) PMID:11120752
